reticulophagy (GO:0061709)
Saccharomyces cerevisiae, YeastEnrichr library GO Biological Process 2018

Set type: genes annotated to a Gene Ontology biological process

Genes (9):
- ATG39 (Atg39p)
- ATG9 (autophagy protein ATG9)
- ATG40 (Atg40p)
- ATG2 (Atg2p)
- ATG8 (ubiquitin-like protein ATG8)
- VPS21 (Rab family GTPase VPS21)
- ATG11 (autophagy protein ATG11)
- YPT1 (Rab family GTPase YPT1)
- ATG1 (serine/threonine protein kinase ATG1)
